Organism: Homo sapiens
Source: Alliance of Genome Resources disease annotations
Evidence codes: IAGP association of genotype and phenotype

Associated genes (2):
- SAMHD1 (SAM and HD domain containing deoxynucleoside triphosphate triphosphohydrolase 1): implicated, IAGP
- TREX1 (three prime repair exonuclease 1): implicated, IAGP

Disease: Chilblain lupus
A cutaneous form of systemic lupus erythermatosus that is characterized by painful nodular skin lesions precipitated by variation in temperatures, has material basis in autosomal dominant inheritance of mutation in the TREX1 gene.
Identifier: DOID:0060386
Synonyms: Chilblain lupus erythematosus
Parent terms: is a cutaneous lupus erythematosus
